GO term: protein localization to chromatin
Species: Xenopus laevis
Database: Gene Ontology annotations
Description: Any process in which a protein is transported to, or maintained at, a part of a chromosome that is organized into chromatin.
Identifier: GO:0071168
Synonyms: protein localisation to chromatin
Parent terms: is a protein localization to chromosome
Aspect: biological process
Evidence codes: IEA electronic annotation; IMP mutant phenotype; ISS sequence or structural similarity

Genes annotated directly (1):
- topbp1.L (DNA topoisomerase II binding protein 1 L homeolog): acts upstream of or within, IMP PMID:12438414; IMP PMID:12730133; IMP PMID:12743046; IEA

Genes annotated directly: acts upstream of or within, ISS (5):
- rad21.L (RAD21 cohesin complex component L homeolog)
- plk1.S (polo like kinase 1 S homeolog)
- ints6.L (integrator complex subunit 6 L homeolog)
- ints6.S (integrator complex subunit 6 S homeolog)
- ints8.S (integrator complex subunit 8 S homeolog)
